Pyloric cell, Stomach, Gastric Cancer
Homo sapiens, CellMarker 2.0

Papers: Mapping the genomic diaspora of gastric cancer. Nature reviews. Cancer 2021 (PMID 34702982)
Tissue: Stomach
Condition: Gastric Cancer

Marker genes (1):
- AQP5 (aquaporin 5): review (PMID 34702982)
